microRNA set: GCGACAA
Species: Homo sapiens
Database: miEAA, miRBase Seed family mature

microRNAs (1):
- hsa-miR-1273c
